Organism: Homo sapiens
Source: miEAA, NPInter precursor

microRNAs (2):
hsa-mir-181d, hsa-mir-181c

microRNA set: NONHSAG053267
